BCL6B (BCL6B transcription repressor)
Homo sapiens, ChEA3 tissue library, skin

Content: genes co-expressed with the factor in samples of this tissue

Co-expressed genes (300):
ERG, CDH5, PECAM1, ESAM, ECSCR, SH2D3C, CCM2L, GIMAP1-GIMAP5, VWF, ROBO4, GIMAP8, GJA4, PDE2A, VWFP1, GRAP, EGFL7, DIPK2B, CLDN5, CD34, SOX17, RAMP2, FLT4, ADGRF5, PTPRB, APLN,
TIE1, CD93, PCDH12, SEMA3G, BMP6, SELP, RELN, MFNG, ICAM2, FGD5, PDGFB, GIMAP6, LHX6, GIMAP4, MMRN1, MMRN2, LMO2, PROX1, CAVIN2, GIMAP7, TMEM235, HHIP, ALPK3, GPR146, PLSCR4,
CALCRL, TSPAN12, TM4SF18, GIMAP5, SOX18, C1orf115, ELAPOR2, CETP, GPIHBP1, EFEMP1, DYSF, ANGPT2, DTX1, CYYR1, FAM124B, PALD1, S1PR1, TAL1, EMCN, TEK, RAMP3, KDR, MYCT1, CCL14, TMEM88,
LYVE1, AIF1, TCF15, GASK1B, DIPK1B, SHE, BCL2L11, PREX2, ARHGEF15, DEPP1, HSPA12B, MGP, ABCA4, IL3RA, PLVAP, TGFB3, HYAL2, TXNDC5, LGALS9, MYLK2, ACKR1, RP5-1052I5.2, HEYL, FLI1, NPR1,
GUCY1A1, CYRIA, PKHD1L1, FOLR2, GUCY1A2, HOXD1, MYZAP, COL14A1, CDH23, CCL21, VSIG4, LRRC70, ADGRL4, OTOF, CPE, KCTD12, ESM1, THSD7A, TDRD10, BMX, APLNR, RIMBP2, RP11-45H22.2, DCLK1, PIEZO2,
EXOC3L1, PPP1R16B, AC255361.1, FABP4, HCRTR1, NOS3, AOC3, KCNIP1, PARM1, C2CD4B, ITGA9, PCP4, CGNL1, C7, ECM2, EDN1, CILP, GMFG, ZSWIM5, PTPRE, AC112198.1, KANK3, SPON1, RASIP1, CSGALNACT1,
AVPR1A, ENPEP, FZD4, SUCNR1, RAI2, NRXN1, GPRC5B, PALMD, C1QTNF3, KL, RAPGEF5, IQSEC3, STAB1, SCARF1, NDRG4, CCL23, TMEM273, INSM1, VCAN, KCNA5, SHANK3, PLXDC2, MCTP1, CBFA2T3, RGS5,
RNASE6, SMOC2, HPGDS, RP11-693N9.2, PLIN1, CD36, ABCA3, MS4A4A, FHL5, MERTK, TSPAN7, GGTA1P, ABI3BP, PPP1R1A, ADAMTS18, NTRK2, CSF1R, NEURL1B, ELAVL4, ADAMTS9, ITM2B, CTSG, SORBS1, IQGAP2, ASPN,
RPL5P16, SELENOP, IGSF21, DENND11, MAOB, TMEM132E, UBE2QL1, MEDAG, PTCHD3, ANO2, TMEM100, HID1, TSPAN18, EIF4EBP2, CLEC14A, SLC29A1, TSPAN15, HDC, CHRDL1, SFRP2, GAB1, FGF16, REEP1, PLIN4, ARVCF,
PLXNA4, USH1C, ROBO1, COL15A1, CYP4X1, YPEL2, ITM2A, CMA1, GASK1A, CMKLR1, OLFM1, NKD1, SPRY1, FAM107A, CPA3, SLC40A1, VASH1, AUTS2, PPM1L, SESTD1, GLT1D1, SFRP4, CXADR, TM6SF1, LAPTM5,
BHLHE22, KLHL3, IGSF10, C1orf162, PLXND1, FOXN3, SYN2, RP1-302G2.5, POU4F3, NCF4, TYROBP, SCGN, DOCK9, KRT20, SPARCL1, TMEM74, PLEKHG1, TP73, MEF2C, SELE, BMP4, ANGPTL1, ENTPD8, TFF3, TBX1,
TRIL, FOXO1, CXCR4, SLC30A3, TNFRSF11A, APOL3, HBB, NFIB, KCNH2, KRTAP10-13P, MED14, SH3BP5, CEACAM21, C1QC, MMP23B, FZD1, ARHGDIB, XKR7, SNRK, TCF4, LCN6, GPR6, PRKCH, DHH, NHLH1
